Organism: Homo sapiens
Source: Enrichr library Rummagene signatures
Set type: gene sets mined from supplementary tables of open-access papers
Resource: https://rummagene.com/

Labelled down (17):
- SHMT1 (serine hydroxymethyltransferase 1)
- CEBPA (CCAAT enhancer binding protein alpha)
- ALDH1A3 (aldehyde dehydrogenase 1 family member A3)
- COL16A1 (collagen type XVI alpha 1 chain)
- PSMD5 (proteasome 26S subunit, non-ATPase 5)
- PSME3 (proteasome activator subunit 3)
- STAR (steroidogenic acute regulatory protein)
- AGT (angiotensinogen)
- KAZALD1 (Kazal type serine peptidase inhibitor domain 1)
- PSMB10 (proteasome 20S subunit beta 10)
- SLC2A1 (solute carrier family 2 member 1)
- CSPG4 (chondroitin sulfate proteoglycan 4)
- COL3A1 (collagen type III alpha 1 chain)
- NPR1 (natriuretic peptide receptor 1)
- TIMP1 (TIMP metallopeptidase inhibitor 1)
- OSBPL7 (oxysterol binding protein like 7)
- RDH10 (retinol dehydrogenase 10)

Gene set: PMC9538974-JCB 202111137 TableS3.xlsx-AD16 EX527 Down Genes GO BP-Unnamed 27
Study: PMC9538974
